# SIN3A GM12878 hg19

Organism: Homo sapiens
Source: Enrichr library ENCODE TF ChIP-seq 2015
Set type: target genes near binding peaks of a transcription factor in ChIP experiments
Resource: http://genome.ucsc.edu/ENCODE/downloads.html

Genes (2000):
AACS, AAK1, AAR2, AARS1, AASDH, ABCA17P, ABCB8, ABHD15, ABHD17A, ABITRAM, ABRAXAS1, ABRAXAS2, ABTB2, ACAD10, ACAD11, ACBD7, ACIN1, ACKR3, ACLY, ACO1, ACOT7, ACOT8, ACOX1, ACOX3, ACP2,
ACTB, ACTL6A, ACTR10, ACTR3B, ADAM9, ADH5, ADHFE1, ADPRM, ADSL, AFF4, AFG2A, AGBL2, AGFG1, AGK, AGO1, AGPAT4, AGPS, AIMP2, AKAP8L, AKIRIN1, AKR7A2, AKT1S1, ALCAM, ALDH4A1, ALDOA,
ALG10B, ALG12, ALG3, ALKBH2, AMZ2, ANAPC16, ANAPC7, ANKMY1, ANKRD12, ANKRD13A, ANKRD13C, ANKRD16, ANKRD27, ANKRD34A, ANKZF1, ANO8, ANTXR2, ANXA4, AP1M1, AP1S1, AP2A2, AP3B1, AP3M1, AP3S1, AP4B1,
AP5M1, AP5S1, APBA3, APBB3, APEH, APMAP, APOBEC3B, APOBEC3C, APOBEC4, APTX, AQR, ARAP1, AREL1, ARF1, ARFGEF2, ARFIP2, ARGLU1, ARHGAP11A, ARHGAP25, ARHGAP30, ARHGAP31, ARHGEF1, ARHGEF18, ARHGEF2, ARK2N,
ARL10, ARL14EP, ARL2BP, ARL3, ARL6IP1, ARMC10, ARMC6, ARMC7, ARMCX5-GPRASP2, ASB3, ASB6, ASPH, ASTE1, ATAD5, ATF2, ATF6B, ATF7IP, ATG12, ATG14, ATG16L2, ATP13A2, ATP1B3, ATP5F1B, ATP5F1D, ATP5F1E,
ATP5IF1, ATP5PB, ATP5PO, ATP6V1C1, ATP6V1E1, ATP6V1G1, ATP6V1H, ATR, ATRIP, ATXN1L, ATXN7, AURKA, AUTS2, AVL9, B3GNT7, B9D2, BAG4, BAP1, BATF, BAZ1B, BBS1, BBS10, BBS4, BBS5, BBS9,
BBX, BCAP29, BCAS2, BCDIN3D, BEND3, BET1L, BIN3, BIRC6, BLNK, BLTP3A, BMF, BMS1P4, BNIP3L, BOLA1, BOLA3, BOLA3-DT, BPGM, BPHL, BPNT1, BRAP, BRCA1, BRF2, BRMS1, BSCL2, BSDC1,
BST2, BTAF1, BTD, BTRC, BUD23, BYSL, C11ORF48, C11orf58, C15orf62, C16orf86, C16orf95, C17orf75, C19orf44, C19orf47, C19orf53, C1D, C1orf52, C1QBP, C1RL, C22orf23, C2CD3, C2CD4A, C2orf68, C2orf69, C5orf15,
C5orf34, C6orf120, C6orf52, C7orf25, C9orf78, CAB39, CALCOCO1, CALM1, CAPN1, CAPNS1, CARMIL1, CARS1, CASC3, CASD1, CASTOR3P, CATSPER2P1, CBFA2T2, CBX1, CBX8, CCDC121, CCDC163, CCDC167, CCDC171, CCDC184, CCDC24,
CCDC25, CCDC34, CCDC40, CCDC51, CCDC6, CCDC82, CCDC87, CCDC88B, CCDC9, CCNE1, CCNYL1, CCR7, CCT3, CCT6A2P, CCZ1, CD22, CD2BP2, CD38, CD79B, CDC14A, CDC20B, CDC42BPG, CDC6, CDCA4, CDCA5,
CDK11A, CDK11B, CDK12, CDK5RAP1, CDK5RAP3, CDK7, CDKL3, CDKN2AIP, CDKN2C, CEBPG, CENPF, CENPK, CENPO, CENPQ, CEP120, CEP126, CEP131, CEP19, CEP41, CEP55, CEP57, CEP85, CERCAM, CERS5, CERT1,
CES2, CETN3, CFAP126, CFAP184, CFAP251, CFAP410, CFAP52, CFAP53, CFAP57, CFAP61, CFAP97, CFDP1, CFL1P1, CGGBP1, CHAF1A, CHCHD5, CHD8, CHD9, CHLSN, CHMP6, CHST14, CIAO2B, CIAPIN1, CIMIP5, CINP,
CISD3, CIT, CITED2, CKAP2, CKAP2L, CLCN5, CLCN6, CLCN7, CLEC17A, CLK2, CLNS1A, CMAS, CMPK1, CMSS1, CNBP, CNEP1R1, CNNM3, CNP, CNPY4, COA4, COA6, COASY, COG6, COMMD2, COMMD4,
COMMD9, COMT, COPE, COPG2, COPS6, COPS9, COQ5, COQ8B, COQ9, COX5B, COX8A, CPEB3, CPLANE2, CPOX, CPSF1, CPSF2, CR1L, CR2, CRACR2B, CREB1, CRLS1, CRY1, CRYBB2P1, CSKMT, CSNK1A1,
CSRNP1, CSTF3, CSTPP1, CTNNB1, CTNNBL1, CTTNBP2NL, CUEDC2, CUL4A, CUL9, CWC25, CXXC5, CYB561, CYB561D2, CYB5R5, CYBA, CYBRD1, CYTH2, CZIB, DBF4B, DBI, DBT, DCAF11, DCAF5, DCTN5, DCUN1D4,
DCXR, DDA1, DDAH2, DDX10, DDX12P, DDX20, DDX21, DDX23, DDX24, DDX46, DDX52, DDX54, DDX55, DECR1, DECR2, DEDD2, DEF6, DELE1, DENR, DEPDC1B, DEPDC4, DEPTOR, DFFA, DGAT1, DHDDS,
DHODH, DHRS1, DHRS11, DHX15, DHX34, DHX35, DHX38, DHX57, DHX8, DMAC2, DMAC2L, DNAAF1, DNAAF11, DNAAF5, DNAI3, DNAJB2, DNAJB9, DNAJC13, DNAJC14, DNMT3A, DNTTIP1, DONSON, DPF3, DPH2, DPH3,
DPH5, DPH6, DPP3, DPP7, DPP9, DPY19L3, DPY19L4, DR1, DRC2, DRC3, DROSHA, DSTYK, DTWD1, DTYMK, DUS1L, DUS2, DUS4L, DUSP18, DVL3, DYNC1LI1, DYNC2H1, DYNC2I1, DYNLT2, DYNLT2B, E2F1,
ECD, ECHDC1, ECI1, EDC3, EDEM2, EDEM3, EDN1, EEF1A1, EEF1G, EFCAB12, EFCAB6, EFCAB7, EFNA4, EGR4, EID1, EIF2AK3, EIF3B, EIF3E, EIF3G, EIF3H, EIF3M, EIF4A2, EIF4EBP3, EIF4H, ELL3,
ELMO2, ELMOD2, ELOC, ELP1, ELP4, EMC4, EME1, ENDOD1, ENKD1, ENO1-AS1, ENOX2, ENTREP3, EOLA1, EOLA2, EP400, EPB41, EPB41L2, EPM2AIP1, EPS8, ERAL1, ERBB2, ERBIN, ERCC1, ERCC3, ERCC6L,
ERG28, ERGIC3, ERI3, ERMP1, ESAM, ESPL1, ETFA, EXD2, EXD3, EXOC4, EXOC5, EXOSC1, EXOSC2, EXOSC3, EXOSC9, EXPH5, EXTL3, FABP5P3, FAM111A, FAM117A, FAM149B1, FAM162A, FAM174A, FAM204A, FAM220A,
FAM24B, FAM24B-CUZD1, FAM32A, FAM86C1P, FAM86DP, FAM86FP, FANCD2, FARSB, FASN, FASTKD4, FAU, FBL, FBXL13, FBXL18, FBXL9P, FBXO10, FBXO24, FBXO3, FBXO31, FBXO32, FBXO4, FBXW11, FBXW4, FCF1, FCHO2,
FCSK, FDFT1, FDX2, FEN1, FH, FHAD1, FHIP2A, FHOD1, FIGNL1, FKBP15, FKBP3, FKTN, FLAD1, FLJ40852, FLT3LG, FLVCR1-DT, FMC1, FMNL2, FMNL3, FNBP1, FNDC3B, FOSB, FOSL1, FOXJ1, FOXRED2,
FPGS, FPGT, FPGT-TNNI3K, FRA10AC1, FRAT1, FRG1, FTH1, FTO, FUCA1, FYRD1, G6PC3, GAK, GALK2, GALNT4, GARS1, GATC, GATD3, GCC1, GCC2, GCN1, GET4, GFER, GFM2, GFOD2, GFUS,
GHRL, GID4, GINS2, GINS4, GIT2, GLCE, GLI4, GLMN, GLMP, GLOD4, GLYCTK, GMCL1, GMFG, GMPPB, GNA15, GNB1L, GNGT2, GNL2, GNS, GOLGA5, GOLGA7, GOLIM4, GOLPH3, GOLT1B, GON4L,
GORAB, GPAA1, GPALPP1, GPAM, GPATCH4, GPATCH8, GPBP1, GPKOW, GPN3, GPR183, GPX4, GRINA, GRPEL1, GSTCD, GSTZ1, GTF2A2, GTF2H1, GTF3C6, GTPBP4, H2AC16, H2AC25, H2AX, H2AZ2, H2BC13, H2BC18,
H3C2, H3C3, H3C4, H3C7, H4C8, H4C9, HACD2, HAPSTR1, HASPIN, HAUS5, HCFC2, HDAC3, HEATR1, HEATR5A, HELB, HELZ, HERC5, HES1, HIGD2A, HINFP, HIVEP2, HJURP, HLA-DQA1, HMCES, HMGXB3,
HNRNPA1L2, HNRNPH2, HNRNPH3, HNRNPU, HNRNPUL1, HNRNPUL2, HNRNPUL2-BSCL2, HOMER1, HOTAIRM1, HSD17B11, HSDL1, HSDL2, HSP90AA1, HSPA5, HTATIP2, HYCC2, ICA1L, ICAM1, IDH3B, IDH3G, IDUA, IFT172, IFT22, IFT43, IFT70B,
IGF2R, IGHMBP2, IKZF3, IL2RB, IL2RG, IL4I1, ILKAP, IMPDH2, ING3, ING4, INKA1, INO80B, INO80B-WBP1, INPP5B, INTS1, INTS12, INTS15, INTS5, INTS7, INTS8, INTU, IP6K1, IPO9, IQCC, IRAG2,
IRAK1, IREB2, IRF4, ISCU, ISG15, ISOC2, ITGAV, ITGB3BP, ITPA, ITPR2, ITPR3, ITSN1, ITSN2, JADE1, JAK2, JMJD8, JPX, JUN, JUP, KANSL3, KARS1, KAT2A, KAT2B, KBTBD4, KBTBD6,
KBTBD7, KCTD11, KCTD18, KDM4B, KDM4C, KDM4D, KDM5B, KDM7A, KIAA0319L, KIAA0753, KIAA0825, KIAA1586, KIF14, KIF1C, KIF2C, KIF3B, KIF4A, KLF12, KLHL17, KLHL23, KLHL27, KLHL28, KLHL6, KLHL7, KLLN,
KMT5A, KMT5C, KPNB1, KRCC1, KRI1, KSR1, KYAT1, L3HYPDH, L3MBTL2, LAP3, LAPTM5, LAS1L, LATS1, LBX2, LCA5, LCK, LDAF1, LDAH, LEMD3, LENG1, LETMD1, LGMN, LHFPL6, LIG1, LIG3,
LIG4, LIN7B, LINC00426, LINC01530, LMAN2L, LMNB2, LOC100128164, LOC100128398, LOC100128788, LOC100130581, LOC100130691, LOC100131060, LOC100131067, LOC100131089, LOC100131234, LOC100131347, LOC100132273, LOC100133091, LOC100133991, LOC100134713, LOC100272228, LOC100286844, LOC100287765, LOC100288428, LOC100289178,
LOC100289511, LOC100499227, LOC100505549, LOC100505687, LOC100506714, LOC100506810, LOC100506866, LOC100506963, LOC100507240, LOC100507462, LOC100507466, LOC100616668, LOC145783, LOC147727, LOC150776, LOC155060, LOC256880, LOC257358, LOC257396, LOC284385, LOC285972, LOC286467, LOC340544, LOC399815, LOC400657,
LOC400752, LOC402160, LOC643037, LOC646626, LOC728024, LOC728558, LOC728739, LOC728752, LOC729013, LOC729156, LOC729852, LRCH1, LRGUK, LRIG2, LRPAP1, LRRC1, LRRC27, LRRC40, LRRC42, LRRC49, LRRC8A, LRRC8B, LRRC8D, LRRIQ3, LRRK2,
LRWD1, LSM7, LSP1, LUZP1, LY9, LYL1, LYRM7, LYSET, MAD2L1, MAGEF1, MAGEH1, MAGOHB, MALSU1, MANBAL, MAP1LC3B, MAP2K4, MAPK8IP1, MAPK8IP3, MAPKBP1, MARCKSL1, MARS2, MB21D2, MBD2, MBD5, MBD6,
MBNL1-AS1, MCFD2, MCM10, MCM2, MCM3, MCOLN1, MCRS1, MCTS2, MCUB, MDK, MDN1, MEAK7, MED1, MED10, MED16, MED18, MED19, MED21, MED23, MED27, MED30, MEF2A, MELK, METTL14, METTL18,
METTL25, METTL2A, METTL2B, METTL4, METTL5, MFAP1, MFNG, MFSD12, MICALL1, MIR1281, MIR132, MIR1538, MIR155HG, MIR1908, MIR3153, MIR3178, MIR3610, MIR3917, MIR3939, MIR4519, MIR4665, MIR4707, MIR4767, MIR564, MIR611,
MIR639, MIS18A, MIX23, MKNK2, MMS22L, MMUT, MNX1, MOB1B, MOCS3, MON2, MORN1, MORN2, MPI, MPLKIP, MPV17L2, MRM3, MRPL1, MRPL11, MRPL2, MRPL21, MRPL30, MRPL33, MRPL34, MRPL39, MRPL46,
MRPL47, MRPL49, MRPL52, MRPL58, MRPL9, MRPS10, MRPS11, MRPS12, MRPS18A, MRPS2, MRPS25, MSRB1, MTERF1, MTF2, MTFR2, MTG2, MTHFR, MTMR9, MTRF1, MUL1, MXI1, MYBBP1A, MYBL2, MYCBP, MYG1,
MYL12B, MYO18A, MYO1G, N4BP2L2, NAA30, NAA60, NAA80, NABP2, NACC2, NADK2, NAPRT, NARS1, NAT9, NBAS, NBEAL2, NCAPG, NCAPG2, NCBP3, NCSTN, NDC80, NDOR1, NDUFA13, NDUFA3, NDUFA7, NDUFA9,
NDUFAB1, NDUFAF1, NDUFAF3, NDUFAF6, NDUFB10, NDUFB8, NDUFS3, NDUFV1, NECAP1, NEDD1, NEK10, NEK11, NEK2, NEK4, NELFA, NET1, NEU3, NEURL2, NEUROD4, NFATC2IP, NFATC4, NFKBIA, NFXL1, NFYB, NGDN,
NGLY1, NIBAN3, NICN1, NIPAL3, NKAPD1, NLN, NLRP1, NME1, NME1-NME2, NME3, NME5, NMRK1, NMT1, NOCT, NOL6, NOL7, NOL8, NOP10, NOP53, NOP56, NOP9, NOSIP, NPAT, NPHP1, NPHP4,
NRF1, NRM, NSL1, NSMCE2, NSUN3, NT5DC3, NUBP2, NUBPL, NUDCD1, NUDT16L1, NUDT18, NUFIP1, NUFIP2, NUMA1, NUP107, NUP133, NUP214, NUP54, NUP62CL, NUP88, NUSAP1, NUTF2, NVL, OAF, OAS2,
OAT, OCIAD2, OFD1, OGDHL, OLA1, OPA1, ORAI2, ORAI3, ORC1, ORC3, ORMDL3, OSBP, OSBPL3, OSBPL7, OSCP1, OSGIN2, OSR2, OTUD5, OTUD6B, OXSM, PABIR1, PABIR2, PABPC4, PACRGL, PACS2,
PAF1, PAICS, PALB2, PANK3, PAQR3, PARK7, PARL, PARN, PARP14, PARP2, PARP8, PARPBP, PBRM1, PBXIP1, PCDHGC3, PCID2, PCNA-AS1, PCNX4, PCYOX1, PDCD11, PDCD5, PDCD7, PDE12, PDF, PDHB,
PDIA3, PDIA4, PDLIM1, PDS5B, PDSS1, PDSS2, PEAK1, PEDS1, PEDS1-UBE2V1, PELI1, PER2, PES1, PEX10, PEX11A, PEX16, PEX39, PEX6, PFAS, PFDN4, PGAP2, PGD, PGM2, PGRMC2, PGS1, PHAX,
PHETA1, PHF14, PHRF1, PHYH, PI4K2A, PIAS1, PIDD1, PIGC, PIGL, PIGT, PIH1D2, PIK3C3, PIK3IP1, PIKFYVE, PILRB, PIM2, PIN4, PISD, PKMYT1, PLA2G15, PLA2G6, PLCB3, PLD3, PLEKHA3, PLEKHM3,
PLEKHO2, PLK1, PLOD1, PLOD3, PLRG1, PLSCR3, PML, PMM2, PMS2P3, PMVK, PNKD, PNPLA6, PNPO, PNPT1, POC1B, POC1B-GALNT4, POFUT1, POFUT2, POGLUT1, POLB, POLD2, POLDIP2, POLDIP3, POLG2, POLQ,
POLR1A, POLR1E, POLR1F, POLR2B, POLR2C, POLR2F, POLR2K, POLR3E, POLR3H, POLRMT, POM121, POM121C, POMT2, POP1, PPARD, PPARGC1B, PPCDC, PPCS, PPDPF, PPIB, PPID, PPP1CC, PPP1R21, PPP1R37, PPP1R42,
PPP2CB, PPP2R3B, PRDX2, PRELID3A, PRIMPOL, PRKAR2A, PRKCSH, PRKX, PROSER3, PRPSAP1, PRPSAP2, PRR29, PRRT3, PRUNE1, PSIP1, PSMA2, PSMB7, PSMC3, PSMD11, PSMD3, PSMD5, PSMD6, PSME1, PSME3, PSMG3,
PTCD1, PTCD2, PTDSS2, PTEN, PTGES3, PTPN18, PTPN9, PTRH1, PTRH2, PTRHD1, PURB, PUS1, PWP2, PXK, PYCR3, QARS, QNG1, QTRT2, R3HCC1, R3HCC1L, R3HDM1, RAB11A, RAB23, RAB2B, RAB33B,
RAB39B, RAB40C, RAB8A, RAB8B, RABEPK, RABGGTB, RABL2A, RABL3, RABL6, RAC2, RAD21, RAD23A, RAD52, RAD54B, RADX, RALGDS, RALY, RANBP2, RANGAP1, RAPGEF6, RARS1, RARS2, RASGRP1, RBAK, RBAK-RBAKDN,
RBBP5, RBBP6, RBM17, RBM23, RCC1, RCHY1, RCOR3, RDM1, REEP5, RELCH, REPS1, RERE, RFC1, RFK, RFTN1, RFX2, RGL1, RGL2, RGS14, RHOA, RHOT2, RIDA, RIGI, RILPL2, RINT1,
RIOK1, RIT1, RMND1, RMND5A, RNASEK, RNASEK-C17orf49, RND1, RNF11, RNF113A, RNF121, RNF123, RNF19A, RNF26, RNMT, ROCK1P1, ROPN1L, RPAP2, RPF2, RPL10A, RPL12, RPL21, RPL21P28, RPL22L1, RPL24, RPL26,
RPL26L1, RPL27, RPL35A, RPL37A, RPL39, RPL39L, RPL41, RPL9, RPLP0, RPP30, RPRD1B, RPS10, RPS10-NUDT3, RPS19BP1, RPS20, RPS23, RPS26, RPS6KB2, RPS7, RPS8, RPS9, RPTOR, RPUSD2, RPUSD4, RRN3,
RRP7A, RSPH14, RSPH4A, RSRC1, RSRC2, RTCA, RTF1, RUNDC3A, RUVBL1, RUVBL2, RWDD1, SAAL1, SACK1H, SAMTOR, SAP30BP, SAP30L-AS1, SASS6, SAT1, SAXO6, SBDS, SBNO2, SCAF1, SCCPDH, SCD, SCFD2,
SCLY, SCNM1, SCO1, SCPEP1, SDF2L1, SDHAF2, SDHC, SEC14L5, SEC22B, SEC61A1, SECISBP2L, SELPLG, SEMA6A, SENP2, SEPSECS, SEPTIN11, SEPTIN7P2, SERAC1, SETD6, SF3B2, SFPQ, SFT2D2, SH2B1, SH2B3, SH2D2A,
SH3BP1, SHARPIN, SHKBP1, SIK2, SIKE1, SIRAL1, SIRT2, SKA3, SKIC3, SKIL, SLAMF6, SLAMF7, SLC12A4, SLC15A4, SLC17A9, SLC1A5, SLC20A1, SLC22A4, SLC25A11, SLC25A12, SLC25A33, SLC25A46, SLC25A5, SLC25A5-AS1, SLC25A6,
SLC26A6, SLC27A1, SLC29A1, SLC31A2, SLC33A1, SLC35A2, SLC35B4, SLC37A3, SLC38A10, SLC38A9, SLC39A14, SLC3A2, SLC43A1, SLC4A2, SLC5A6, SLC68A1, SLC7A5, SLC8B1, SLC9B1, SLF1, SLFN11, SLU7, SMARCA4, SMC2, SMC6,
SMG6, SMIM8, SMNDC1, SMTN, SMU1, SMUG1, SMYD2, SNAPC3, SNF8, SNHG11, SNHG3, SNHG32, SNHG9, SNRK, SNRNP200, SNRNP27, SNRNP48, SNRPF, SNX19, SNX20, SNX27, SNX3, SNX8, SOCS2, SOCS4,
SOD1, SOS1, SOX12, SP4, SPA17, SPAG16, SPAG5-AS1, SPART-AS1, SPATA2, SPATA20, SPATA33, SPC25, SPCS1, SPCS2, SPEN-AS1, SPHK2, SPI1, SPIN2B, SPPL2B, SPTLC1, SREK1IP1, SRFBP1, SRM, SRRM3, SRSF11,
SRSF3, SRSF6, SRSF9, SSR2, SSR3, SSX2IP, STARD3, STAT2, STAU1, STEEP1, STK11, STK38, STMN1, STOML1, STOML2, STRADA, STRAP, STRIP2, STX4, STXBP4, STYK1, SUCO, SUDS3, SUGP2, SUGT1,
SUGT1P3, SUMF1, SUMO1, SUOX, SUV39H2, SWI5, SYAP1, SYCE2, SYNRG, SYP, SZT2, TAB1, TACC3, TACO1, TAF11, TAF13, TAF2, TAF7, TAGAP, TANGO2, TAOK3, TARS2, TASP1, TAX1BP3, TBC1D10C,
TBC1D13, TBC1D17, TBC1D5, TBC1D7, TBCB, TBCCD1, TBCD, TBCE, TBCEL, TBK1, TBL2, TCEA1, TECR, TEDC1, TEDC2, TEFM, TENT2, TENT5A, TEP1, TERF2, TERF2IP, TERT, TEX22, TEX261, TFB1M,
TFIP11, TGS1, THAP11, THAP3, THAP5, THAP6, THOC1, THOC5, THOP1, THRAP3, THSD1P1, THYN1, TIA1, TIAM1, TICRR, TIGD3, TIMM10B, TIMM17A, TIMM29, TIMM44, TINF2, TK1, TLNRD1, TM7SF3, TM9SF2,
TMBIM1, TMC8, TMCO1, TMED3, TMED8, TMEM115, TMEM120A, TMEM120B, TMEM126A, TMEM128, TMEM140, TMEM14A, TMEM161B, TMEM175, TMEM18, TMEM198B, TMEM201, TMEM203, TMEM209, TMEM214, TMEM230, TMEM238, TMEM25, TMEM256, TMEM256-PLSCR3,
TMEM258, TMEM263, TMEM267, TMEM277P, TMEM35B, TMEM43, TMEM53, TMEM60, TMEM67, TMEM79, TMUB2, TMX3, TMX4, TNFAIP8, TNKS, TNPO2, TOMM22, TOMM70, TOP3A, TOP3B, TOP6BL, TOPBP1, TOR1A, TOR1AIP2, TOR4A,
TP53TG1, TPR, TPRKB, TPST1, TRAK2, TRAPPC1, TRAPPC13, TRAPPC2L, TRAPPC3, TRAPPC4, TRAPPC5, TRAPPC8, TRIAP1, TRIB1, TRIM35, TRIM37, TRIP4, TRIR, TRMT10C, TRMT6, TRMT61A, TROAP, TRPC4AP, TSC2, TSHZ1,
TSHZ2, TSLIG2, TSN, TSNAX, TSNAX-DISC1, TSPO, TSPYL2, TSR2, TSTD1, TTC1, TTC21B, TTC23L, TTC4, TTF1, TTLL1, TTLL5, TUBG1, TUBGCP4, TUFM, TULP3, TUSC2, TUT1, TVP23B, TWNK, TXNDC17,
TXNL4A, TXNRD2, TYMSOS, UBA52, UBA6, UBE2A, UBE2C, UBE2D1, UBE2E2, UBE2E3, UBE2K, UBE2S, UBE2T, UBE2V2, UBE2W, UBE3B, UBE3D, UBE4A, UBE4B, UBFD1, UBP1, UBTD2, UBXN1, UBXN2A, UBXN6,
UCHL3, UCK1, UCP2, UEVLD, UFM1, UFSP1, UGDH, UHRF2, UIMC1, UMODL1, UMPS, UNC45A, UNC93B1, UNK, UPP1, UQCC6, UQCRQ, URB1, USE1, USP21, USP32, USP33, USP36, USP4, USP46,
USP51, UTP14A, UVRAG, UXT, VAMP3, VAPA, VASP, VCPKMT, VGF, VMA12, VMA21, VMP1, VPS13B, VPS13D, VPS26C, VPS29, VPS33A, VPS33B, VPS4B, VPS53, VRK3, VTA1, VTI1B, VWA8, WAPL,
WASHC2C, WASHC2EP, WBP11, WDCP, WDFY1, WDFY2, WDR20, WDR24, WDR27, WDR31, WDR33, WDR35, WDR45, WDR48, WDR54, WDR55, WDR5B, WDR7, WDR83OS, WDR90, WDTC1, WFDC3, WSB2, XAB2, XIST,
XPC, XPO4, XPO7, XPOT, XRCC6, XRRA1, YARS1, YBEY, YIPF3, YKT6, YLPM1, YPEL3, YTHDC1, YTHDC2, ZBBX, ZBED8, ZBED8L, ZBP1, ZBTB25, ZBTB3, ZBTB4, ZBTB48, ZBTB5, ZBTB7A, ZC3H3,
ZC3H7B, ZC3HC1, ZCCHC4, ZCCHC7, ZCCHC8, ZCCHC9, ZCWPW1, ZDHHC5, ZDHHC6, ZFAND1, ZFPL1, ZFYVE16, ZKSCAN1, ZKSCAN4, ZKSCAN8, ZMAT2, ZMIZ1, ZNF12, ZNF132, ZNF133, ZNF136, ZNF155, ZNF160, ZNF169, ZNF175,
ZNF184, ZNF202, ZNF211, ZNF212, ZNF213, ZNF223, ZNF224, ZNF225, ZNF226, ZNF227, ZNF23, ZNF235, ZNF25, ZNF253, ZNF254, ZNF256, ZNF266, ZNF282, ZNF284, ZNF292, ZNF304, ZNF322, ZNF324B, ZNF33B, ZNF346,
ZNF35, ZNF350, ZNF354A, ZNF354B, ZNF37A, ZNF395, ZNF396, ZNF408, ZNF419, ZNF431, ZNF438, ZNF440, ZNF441, ZNF45, ZNF451, ZNF460, ZNF461, ZNF468, ZNF484, ZNF485, ZNF491, ZNF501, ZNF503, ZNF513, ZNF518B,
ZNF526, ZNF527, ZNF551, ZNF564, ZNF566, ZNF571, ZNF575, ZNF576, ZNF580, ZNF585A, ZNF585B, ZNF586, ZNF599, ZNF621, ZNF623, ZNF627, ZNF653, ZNF660, ZNF669, ZNF682, ZNF684, ZNF689, ZNF696, ZNF74, ZNF749,
ZNF767P, ZNF774, ZNF776, ZNF780A, ZNF780B, ZNF783, ZNF785, ZNF79, ZNF791, ZNF799, ZNF8, ZNF805, ZNF815P, ZNF823, ZNF826P, ZNF830, ZNF875, ZNF890P, ZNHIT1, ZPR1, ZRANB2, ZRSR2, ZSCAN12, ZSCAN16, ZW10
